Trametes coccinea BRFM310: curated Gene Ontology annotations
Source: UniProt-GOA
Evidence codes: EXP inferred from experiment

extracellular region (cellular component, GO:0005576)
- AA14B (AA14 family lytic polysaccharide monooxygenase B): located in, EXP PMID:29377002
- AA14A (AA14 family lytic polysaccharide monooxygenase A): located in, EXP PMID:29377002
